Organism: Homo sapiens
Source: Harmonizome dataset GO Biological Process Annotations
Set type: biological process
Association: gene-biological process associations from curated gene annotations
Measurement: association by literature curation

Genes (89):
ACER2, AIFM1, ANP32B, APAF1, ASPH, BAD, BAK1, BAX, BCL2L10, BCL2L13, BEX3, BID, BOK, CARD8, CASP1, CASP10, CASP14, CASP2, CASP3, CASP7, CASP8, CASP8AP2, CASP9, CCK, CDKN1B,
CFLAR, CIDEB, COL4A3, CRADD, CTSH, CYCS, CYFIP2, DAP, DIABLO, DLC1, EGLN3, EIF2AK3, F2R, F3, FADD, FAM162A, FAS, FASLG, HIP1, HSPD1, HSPE1, IFI16, IFI27, IFT57, JAK2,
LCK, MAP3K5, MAPK9, MTCH1, MUL1, NKX3-1, NLRC4, NLRP1, NLRP12, NLRP3, NOD1, P2RX1, PDCD2, PDCD6, PERP, PIDD1, PMAIP1, PML, PPARG, PYCARD, RACK1, RIPK1, ROBO1, RPS27L, S100A8,
S100A9, SENP1, SMAD3, SNCA, TBC1D10A, TNF, TNFRSF10A, TNFRSF10B, TNFSF10, TNFSF15, TRADD, TRAF2, VCP, XDH

Set: activation of cysteine-type endopeptidase activity
Any process that initiates the activity of the inactive enzyme cysteine-type endopeptidase. (Gene Ontology, GO_0097202)
Link: http://amigo.geneontology.org/amigo/term/GO:0097202
